# multiple mitochondrial dysfunctions syndrome 1

Organism: Mus musculus
Source: Alliance of Genome Resources disease annotations
Evidence codes: IEA electronic annotation

A multiple mitochondrial dysfunctions syndrome that is characterized by weakness, respiratory failure, lack of neurologic development, lactic acidosis, and early death, and has material basis in autosomal recessive inheritance of homozygous or compound heterozygous mutation in the NFU1 iron-sulfur cluster scaffold gene on chromosome 2p13.

Associated genes (1):
- Nfu1 (NFU1 iron-sulfur cluster scaffold): implicated via orthology, IEA based on NFU1 (Hsa), NFU1 (Sce), nfu-1 (Cel)

Identifier: DOID:0080133
Synonyms: MMDS1; NFU1 deficiency; NFU1-related condition
Parent terms: is a autosomal recessive disease; is a multiple mitochondrial dysfunctions syndrome
